Organism: Rattus norvegicus
Source: Gene Ontology annotations
Aspect: biological process
Evidence codes: ISO sequence orthology

Genes annotated directly (1):
- Padi6 (peptidyl arginine deiminase 6): acts upstream of or within, ISO

GO term: regulation of translation by machinery localization
Any process in which proteins and protein complexes involved in translation are transported to, or maintained in, a specific location.
Identifier: GO:0043143
Synonyms: establishment and maintenance of translational machinery localization; establishment and maintenance of translational protein localization; regulation of translation by machinery localisation; translational machinery localization; translational protein localization
Parent terms: is a regulation of translation; is a intracellular protein localization; part of translation
